Organism: Homo sapiens
Source: ChEA3 tissue library, hematopoietic
Content: genes co-expressed with the factor in samples of this tissue

Co-expressed genes (300):
RP11-185J20.2, RP11-432M8.21, TYRL, OR5D13, FAM8A3P, SIGLEC16, TMEM114, RAB24, PIGO, RPL26P9, EZH1, OXER1, FAR1P1, C1QTNF5, RP1-300I2.2, ARMH3, HDAC3, VIPR1, RP11-113D6.3, ANKFY1, OTC, SPZ1, RP1-139D8.6, CAMK2D, USP9YP10,
CUL5, DNPEP, MTND6P19, AC087392.1, LILRB3, DCAF11, RP11-452K12.6, ACAD10, CENPP, RPL7AP25, ATP11A, OR8B7P, RAB20, GRSF1, ZDHHC7, ABC13-47656900H15.1, NDUFS8, RP11-18B16.1, RP11-790I12.6, SBSN, EID3, PIK3AP1, NFKBIB, TTC13, TPT1P8,
RP11-360O19.5, AC009963.6, YIPF4, OR9A4, CBX3P8, FMO4, OR4A2P, TYK2, ADAP2, TMEM184B, TRPM2, PALLD, LMBR1L, SLC6A20, SLC43A2, KRR1P1, ZBTB7A, RP11-738O11.9, LL0XNC01-73E8.1, COMMD1, RECK, TRAPPC11, PATL1, IL4R, PUDPP2,
SIGLEC17P, SH3RF3, PCDHAC1, GIMAP5, UBXN11, FAM151B, CTC-412M14.6, WASHC3, RELB, SGTB, SHOC1, CTU2, DEFB108B, UGT2B24P, SIN3B, CDC42EP4, PROCA1, MSL3, DEFB132, ICAM1, MRTFA, ANKLE2, DMRT3, ZBTB47, RAF1,
AP1S2, ULK3, POLR3H, STAT2, WDR36, POFUT2, L1TD1, ARL6IP4, ARHGAP9, NFKBID, KLHL20, FAM229A, CH507-396I9.7, RPL21P107, AKAP9, RP11-638I2.10, UGT2B25P, SCAMP4, PNPT1, RP11-64C12.9, ZNF605, SPACA3, VEZF1, TLE4, SMG1P4,
AC105342.1, AC073052.1, TNIP2, RGL2, EGR4, RP6-127F18.2, SMAP1, RPL12P12, RP11-463O9.1, C3orf86P, MARF1, DDX20, RP11-511B7.1, ATAT1, EPPIN, BRF1, CALM1P1, ACTBP7, FSD1, SIK3, NPM1P48, PLAUR, KCNJ4, SBDSP1, LPCAT4,
CFAP410, FAM13B, AVL9, FAM197Y2, PIP5K1C, SMIM14, PYM1, MMS19, PRR34, DAND5, AC006486.9, ARHGEF10L, CHMP4A, SRRM1, MTCO3P39, CCDC124, SNN, RASA1, POLRMT, PRPF3, ATP2C1, TET2, HSBP1L1, RP11-1072N2.2, PICK1,
ORMDL1, SMG1P7, CARF, ACTL11P, NCF1, SEMA3E, EPB41L3, GUCA1A, CCL15, SLC12A9, VPS4A, CH17-219N22.1, KLKP1, RP11-32B5.1, SPECC1L-ADORA2A, RP5-862P8.2, PLEKHM2, FAM197Y8, DUX4L37, TAOK3, GTPBP1, RRN3, RP11-718B12.1, RP11-989E6.11, PNKP,
HMGB1P28, FUT1, SMIM21, CENPI, DNAJB13, ZNF346, CYP2W1, METTL25B, NHSL3, MCRS1, PVRIG2P, CERK, RUFY3, AGAP10P, SLC68A2P, RP1-292B18.1, TGIF1, PPIB, ACP7, GZF1, SMG1P3, AC009302.2, JMJD1C, RP11-552E4.3, TRPC3,
ACAA1, PCNX4, TMPRSS4, HMG20A, TPCN1, SPDYE6, RPL12P1, TMEM106A, MAN2C1, RINL, DCTN6, FN3KRP, MROH7-TTC4, LRFN3, WWOX, SLC15A4, CASP12, BCL2L11, NBPF9, AC078899.1, HACD4, MROH6, LRCOL1, AGPAT2, CPNE6,
RPRD1B, B4GALT1, RP11-549L6.2, SLA2, TMEM259, SMARCB1, AGAP12P, PSMD11, POU4F2, BAIAP2L2, TAGLN, DYNC2I1, AC005229.7, USP9YP4, SPMIP5, NOL3, MAP2K3, TOMM70, CUEDC1, CYP4B1, RALGDS, KRTAP9-6, RXRA, HLA-DRB3, ETFB,
FAM197Y6, HOOK3, DCAF6, COG3, ARL4A, P3H2, DPP6, G6PC2, RENBP, RP13-140E4.1, CALM1, SLC18B1, KANSL2, SNTN, ARLN, RP11-34P13.15, MOV10L1, CH17-8C20.5, LENG9, HEXB, CTD-2349B8.1, GFM1, DCXR, ARHGAP10, TBC1D12

Transcription factor: ZNF408 (zinc finger protein 408)
